Organism: Drosophila melanogaster
Source: FlyEnrichr library GO Biological Process GeneRIF Predicted zscore
Set type: genes predicted for the term from their co-expression with genes already linked to it

Genes (61):
- 18w (18 wheeler)
- Ada2a (transcriptional Adaptor 2a)
- AGO1 (Argonaute-1)
- alpha-Cat (alpha Catenin)
- aPKC (atypical protein kinase C)
- bowl (brother of odd with entrails limited)
- Cap-H2 (Chromosome associated protein H2)
- chico (chico)
- ci (cubitus interruptus)
- Cip4 (Cdc42-interacting protein 4)
- Cirl (Calcium-independent receptor for alpha-latrotoxin)
- CtBP (C-terminal Binding Protein)
- Dad (Daughters against dpp)
- dally (division abnormally delayed)
- Dbp80 (Dead box protein 80)
- DIP2 (DISCO Interacting Protein 2)
- disp (dispatched)
- Dll (Distal-less)
- dlp (dally-like)
- Dredd (Death related ced-3/Nedd2-like caspase)
- ds (dachsous)
- ec (echinus)
- EcR (Ecdysone receptor)
- ed (echinoid)
- Egfr (Epidermal growth factor receptor)
- emc (extra macrochaetae)
- Eph (Eph receptor tyrosine kinase)
- Ephrin (ephrin)
- esn (espinas)
- exd (extradenticle)
- Fak (Focal adhesion kinase)
- Fas3 (Fasciclin 3)
- fng (fringe)
- fz2 (frizzled 2)
- Gli (Gliotactin)
- heph (hephaestus)
- ihog (interference hedgehog)
- Inx2 (Innexin 2)
- Inx3 (Innexin 3)
- mav (maverick)
- mle (maleless)
- mth (methuselah)
- noc (no ocelli)
- Nrg (Neuroglian)
- Nrx-IV (Neurexin IV)
- ogre (optic ganglion reduced)
- Pcf11 (Pcf11 cleavage and polyadenylation factor subunit)
- PlexA (Plexin A)
- PlexB (Plexin B)
- Psi (P-element somatic inhibitor)
- Sema2b (Semaphorin 2b)
- shg (shotgun)
- sinu (sinuous)
- Sxl (Sex lethal)
- TBPH (TAR DNA-binding protein-43 homolog)
- vari (varicose)
- wg (wingless)
- wit (wishful thinking)
- wnd (wallenda)
- Wnt5 (Wnt oncogene analog 5)
- Zyx (Zyxin)

Gene set: regulation of transforming growth factor beta receptor signaling pathway (GO:0017015)
